protein K29-linked deubiquitination
Xenopus tropicalis, Gene Ontology annotations

A protein deubiquitination process in which a K29-linked ubiquitin chain, i.e. a polymer of ubiquitin formed by linkages between lysine residues at position 29 of the ubiquitin monomers, is removed from a protein.

Identifier: GO:0035523
Synonyms: protein K29-linked deubiquitinylation; protein K29-linked deubiquitylation
Parent terms: is a protein deubiquitination
Aspect: biological process
Evidence codes: ISS sequence or structural similarity

Genes annotated directly (1):
- zranb1 (zinc finger RANBP2-type containing 1): acts upstream of or within, ISS
